# histone H3K deacetylase activity

Organism: Macaca mulatta
Source: Gene Ontology annotations
Aspect: molecular function
Evidence codes: IEA electronic annotation

Removal of an acetyl group from a lysine residue in a histone H3.

Genes annotated directly (1):
- SIRT1 (sirtuin 1): enables, IEA

Further genes annotated to more specific terms (2):
- SIRT6 (sirtuin 6)
- SIRT7 (sirtuin 7)

Identifier: GO:0141050
Parent terms: is a histone deacetylase activity
Child terms with annotated genes: histone H3K14 deacetylase activity, NAD-dependent (1); histone H3K9 deacetylase activity, NAD-dependent (2); histone H3K18 deacetylase activity, NAD-dependent (2); histone H3K56 deacetylase activity, NAD-dependent (1)
